ACVR2A (activin A receptor type 2A)
Homo sapiens, KEA3, Cheng.PPI library

Content: binding partners compiled by Cheng and colleagues

Interacting proteins (19):
- MAGI2 (membrane associated guanylate kinase, WW and PDZ domain containing 2)
- IGSF1 (immunoglobulin superfamily member 1)
- INHA (inhibin subunit alpha)
- INHBB (inhibin subunit beta B)
- BMP7 (bone morphogenetic protein 7)
- ENG (endoglin)
- DYNLT4 (dynein light chain Tctex-type 4)
- GDF5 (growth differentiation factor 5)
- INHBA (inhibin subunit beta A)
- BMP2 (bone morphogenetic protein 2)
- ACVRL1 (activin A receptor like type 1)
- ACVR1 (activin A receptor type 1)
- TGFBR3 (transforming growth factor beta receptor 3)
- DAXX (death domain associated protein)
- SYNJ2BP (synaptojanin 2 binding protein)
- INHBC (inhibin subunit beta C)
- BMP6 (bone morphogenetic protein 6)
- ACVR1B (activin A receptor type 1B)
- GDF9 (growth differentiation factor 9)
